TNNT3 (Homo sapiens): relations recorded in curated interaction databases

TNNT3 interacts with AGRN (BioGRID) [PMID 29872149]; ARMC8 (BioGRID) [PMID 33961781]; CLIP4 (IntAct/BioGRID) [PMID 23414517]; GID4 (BioGRID) [PMID 33961781]; H3-4 (IntAct/BioGRID) [PMID 30021884]; HAP1 (IntAct/BioGRID/HPRD) [PMID 16169070]; LATS1 (BioGRID) [PMID 33961781]; MAEA (BioGRID) [PMID 33961781]; NLGN3 (IntAct/BioGRID) [PMID 25464930]; NUDT3 (IntAct/BioGRID) [PMID 21900206]; PGPEP1 (IntAct/BioGRID) [PMID 26186194, 28514442, 33961781]; RSPH6A (BioGRID) [PMID 33961781]; SNUPN (IntAct/BioGRID/HPRD) [PMID 16169070]; TNFSF14 (BioGRID) [PMID 33961781]; TNNI2 (HPRD) [PMID 8987992]; TRIM63 (BioGRID) [PMID 15967462]; TSG101 (BIND/BioGRID) [PMID 15604093]; TSPAN33 (BioGRID) [PMID 33961781]; TULP3 (IntAct/BioGRID) [PMID 23414517]; TXLNG (BioGRID) [PMID 33961781]; WASL (IntAct/BioGRID) [PMID 23414517]; YTHDC2 (BioGRID) [PMID 33961781].